PMC10291055-DataSheet 2.xlsx-DAVID Top 2 Genes down-Annotation Cluster 2 Respiration
Homo sapiens, Enrichr library Rummagene signatures

Study: PMC10291055
Set type: gene sets mined from supplementary tables of open-access papers
Resource: https://rummagene.com/

Labelled down (23):
- ACAD9 (acyl-CoA dehydrogenase family member 9)
- AIFM1 (apoptosis inducing factor mitochondria associated 1)
- BCS1L (BCS1 ubiquinol-cytochrome c reductase complex chaperone)
- CYB561 (cytochrome b561)
- FOXRED1 (FAD dependent oxidoreductase domain containing 1)
- GLRX2 (glutaredoxin 2)
- MDH2 (malate dehydrogenase 2)
- ME3 (malic enzyme 3)
- MTFR2 (mitochondrial fission regulator 2)
- NDUFA11 (NADH:ubiquinone oxidoreductase subunit A11)
- NDUFA6 (NADH:ubiquinone oxidoreductase subunit A6)
- NDUFA9 (NADH:ubiquinone oxidoreductase subunit A9)
- NDUFAF3 (NADH:ubiquinone oxidoreductase complex assembly factor 3)
- NDUFAF8 (NADH:ubiquinone oxidoreductase complex assembly factor 8)
- NDUFB8 (NADH:ubiquinone oxidoreductase subunit B8)
- NDUFB9 (NADH:ubiquinone oxidoreductase subunit B9)
- NDUFS2 (NADH:ubiquinone oxidoreductase core subunit S2)
- NDUFS6 (NADH:ubiquinone oxidoreductase subunit S6)
- NDUFS8 (NADH:ubiquinone oxidoreductase core subunit S8)
- NDUFV1 (NADH:ubiquinone oxidoreductase core subunit V1)
- PANK2 (pantothenate kinase 2)
- STOML2 (stomatin like 2)
- UQCRC1 (ubiquinol-cytochrome c reductase core protein 1)
